Organism: Mus musculus
Source: Alliance of Genome Resources curated wild-type expression
Aspect: anatomical structure

Genes expressed here (38):
- Acta2: (TS22, immunohistochemistry) PMID:26057579; (TS23, immunohistochemistry) PMID:26057579; 2 more
- Limk2 (LIM domain kinase 2): (TS28, immunohistochemistry) PMID:16399995
- Gpc6 (glypican 6): (TS21, RNA in situ) PMID:10480909
- Adm (adrenomedullin): (TS22, immunohistochemistry) PMID:9724050
- Arhgef12 (Rho guanine nucleotide exchange factor 12): (TS22, immunohistochemistry) PMID:14513355
- Mki67 (antigen identified by monoclonal antibody Ki 67): (TS25, immunohistochemistry) PMID:26057579
- Myocd (myocardin): (TS28, knock-in reporter) PMID:25174608
- Lpp (LIM domain containing preferred translocation partner in lipoma): (TS21, immunohistochemistry) PMID:19111675
- Hectd1 (HECT domain E3 ubiquitin protein ligase 1): (TS28, knock-in reporter) PMID:31301385
- Pdgfa (platelet derived growth factor, alpha): (TS22, knock-in reporter) PMID:25166724
- Foxf1 (forkhead box F1): (TS28, RNA in situ) PMID:9486531; (TS28, knock-in reporter) PMID:12711542
- Lrp1 (low density lipoprotein receptor-related protein 1): (TS23, RNA in situ) PMID:7514554
- Smad9 (SMAD family member 9): (TS24, knock-in reporter) PMID:16765933; (TS22, knock-in reporter) PMID:16765933
- Slc1a4 (solute carrier family 1 (glutamate/neutral amino acid transporter), member 4): (TS28, immunohistochemistry) PMID:15631009
- Mib1 (MIB E3 ubiquitin protein ligase 1): (TS27, RNA in situ) PMID:15824097
- Col11a1 (collagen, type XI, alpha 1): (TS24, immunohistochemistry) PMID:11246003
- Arnt2 (aryl hydrocarbon receptor nuclear translocator 2): (TS27, RNA in situ) PMID:12502753
- Phpt1 (phosphohistidine phosphatase 1): (TS28, immunohistochemistry) PMID:19396692
- Matn4 (matrilin 4): (TS23, immunohistochemistry) PMID:11279097
- Fgf7 (fibroblast growth factor 7): (TS22, RNA in situ) PMID:7655084; (TS24, RNA in situ) PMID:7655084
- Tgfbr2 (transforming growth factor, beta receptor II): (TS22, RNA in situ) PMID:8119124
- Adcy3 (adenylate cyclase 3): (TS21, immunohistochemistry) PMID:28122017; (TS22, immunohistochemistry) PMID:28122017; 2 more
- Fgfr2 (fibroblast growth factor receptor 2): (TS24, RNA in situ) PMID:7655084; (TS22, RNA in situ) PMID:7655084
- Myh7b (myosin, heavy chain 7B, cardiac muscle, beta): (TS22, RNA in situ) PMID:22422726
- Synm (synemin, intermediate filament protein): (TS28, immunohistochemistry) PMID:15265691; (TS27, immunohistochemistry) PMID:15265691
- Itga1 (integrin alpha 1): (TS28, immunohistochemistry) PMID:8626034
- Gpc4 (glypican 4): (TS21, RNA in situ) PMID:7657705
- Pomc (pro-opiomelanocortin-alpha): (TS21, RNA in situ) PMID:29316344
- Abhd2 (abhydrolase domain containing 2): (TS28, knock-in reporter) PMID:15721306
- Popdc2 (popeye domain containing 2): (TS28, knock-in reporter) PMID:18189275
- Mrtfb (myocardin related transcription factor B): (TS21, RNA in situ) PMID:12397177; (TS23, RNA in situ) PMID:12397177
- Tagln (transgelin): (TS28, knock-in reporter) PMID:20428474
- Pam16 (presequence translocase-asssociated motor 16): (TS22, immunohistochemistry) PMID:12704206
- Rbpms (RNA binding protein gene with multiple splicing): (TS28, RT-PCR) PMID:40602408
- Tgfb1 (transforming growth factor, beta 1): (TS22, immunohistochemistry) PMID:9724050
- Dmd (dystrophin, muscular dystrophy): (TS22, RNA in situ) PMID:1429837
- Rbpms2 (RNA binding protein with multiple splicing 2): (TS28, RT-PCR) PMID:40602408
- Mib2 (mindbomb E3 ubiquitin protein ligase 2): (TS27, RNA in situ) PMID:15824097

Further genes annotated to more specific terms (146):
- Pax4 (paired box 4)
- Nell2 (NEL-like 2)
- Nkd1 (naked cuticle 1)
- Csrp1 (cysteine and glycine-rich protein 1)
- Hoxb5 (homeobox B5)
- Sorbs1 (sorbin and SH3 domain containing 1)
- Zbtb6 (zinc finger and BTB domain containing 6)
- Ddr2 (discoidin domain receptor family, member 2)
- Boc (BOC cell adhesion associated, oncogene regulated)
- Thbs1 (thrombospondin 1)
- Zfp423 (zinc finger protein 423)
- Cuedc1 (CUE domain containing 1)
- Foxf2 (forkhead box F2)
- Tgfb1i1 (transforming growth factor beta 1 induced transcript 1)
- Sox4 (SRY (sex determining region Y)-box 4)
- Pakap (paralemmin A kinase anchor protein)
- Rarb (retinoic acid receptor, beta)
- Efs (embryonal Fyn-associated substrate)
- Pcdh7 (protocadherin 7)
- Emilin3 (elastin microfibril interfacer 3)
- Jun (Jun proto-oncogene, AP-1 transcription factor subunit)
- Zeb1 (zinc finger E-box binding homeobox 1)
- Hoxb4 (homeobox B4)
- Ptms (parathymosin)
- Npnt (nephronectin)
- Plcb4 (phospholipase C, beta 4)
- Itga9 (integrin alpha 9)
- Crmp1 (collapsin response mediator protein 1)
- Cnp (2',3'-cyclic nucleotide 3' phosphodiesterase)
- Hoxa5 (homeobox A5)
- Myom1 (myomesin 1)
- Cnn1 (calponin 1)
- Plau (plasminogen activator, urokinase)
- Ptn (pleiotrophin)
- Msx2 (msh homeobox 2)
- Uchl1 (ubiquitin carboxy-terminal hydrolase L1)
- Carmn (cardiac mesoderm enhancer-associated non-coding RNA)
- Fxyd2 (FXYD domain-containing ion transport regulator 2)
- Rbp1 (retinol binding protein 1, cellular)
- Tulp4 (TUB like protein 4)
- Gli1 (GLI-Kruppel family member GLI1)
- Tgfb2 (transforming growth factor, beta 2)
- Hand1 (heart and neural crest derivatives expressed 1)
- Id4 (inhibitor of DNA binding 4)
- Kcnip1 (Kv channel-interacting protein 1)
- Fn1 (fibronectin 1)
- Nexn (nexilin)
- Zic3 (zinc finger protein of the cerebellum 3)
- Irag1 (inositol 1,4,5-triphosphate receptor associated 1)
- Rspo3 (R-spondin 3)
- Fbxo32 (F-box protein 32)
- Gnaq (guanine nucleotide binding protein, alpha q polypeptide)
- Acot7 (acyl-CoA thioesterase 7)
- Kit (Kit proto-oncogene receptor tyrosine kinase)
- Adcy5 (adenylate cyclase 5)
- Adam19 (ADAM metallopeptidase domain 19)
- Itih5 (inter-alpha-trypsin inhibitor, heavy chain 5)
- Thbs4 (thrombospondin 4)
- Meis1 (Meis homeobox 1)
- Cav1 (caveolin 1, caveolae protein)
- Cttnbp2 (cortactin binding protein 2)
- Hoxa9 (homeobox A9)
- Atp2b4 (ATPase, Ca++ transporting, plasma membrane 4)
- Cacna1h (calcium channel, voltage-dependent, T type, alpha 1H subunit)
- Tmem47 (transmembrane protein 47)
- Gli3 (GLI-Kruppel family member GLI3)
- Tnnt2 (troponin T2, cardiac)
- Notch1 (notch 1)
- Akap12 (A kinase anchor protein 12)
- Casq1 (calsequestrin 1)
- Gem (GTP binding protein overexpressed in skeletal muscle)
- Trpv1 (transient receptor potential cation channel, subfamily V, member 1)
- Myadm (myeloid-associated differentiation marker)
- Hoxd3 (homeobox D3)
- Itga5 (integrin alpha 5 (fibronectin receptor alpha))
- Gab2 (growth factor receptor bound protein 2-associated protein 2)
- Igf2r (insulin-like growth factor 2 receptor)
- Nf1 (neurofibromin 1)
- Ccl2 (C-C motif chemokine ligand 2)
- Mapt (microtubule-associated protein tau)
- Sox12 (SRY (sex determining region Y)-box 12)
- Actc1 (actin, alpha, cardiac muscle 1)
- Akap6 (A kinase anchor protein 6)
- Sall2 (spalt like transcription factor 2)
- Atp1a2 (ATPase, Na+/K+ transporting, alpha 2 polypeptide)
- Thbs2 (thrombospondin 2)
- Pygl (liver glycogen phosphorylase)
- Des (desmin)
- Cbx6 (chromobox 6)
- Flna (filamin, alpha)
- Dusp10 (dual specificity phosphatase 10)
- Mef2c (myocyte enhancer factor 2C)
- Smtn (smoothelin)
- Chrm2 (cholinergic receptor, muscarinic 2, cardiac)
- Zyx (zyxin)
- Ltbp1 (latent transforming growth factor beta binding protein 1)
- Tspan9 (tetraspanin 9)
- Mapk8ip1 (mitogen-activated protein kinase 8 interacting protein 1)
- Rfng (RFNG O-fucosylpeptide 3-beta-N-acetylglucosaminyltransferase)
- Slc22a17 (solute carrier family 22 (organic cation transporter), member 17)
- Hhip (Hedgehog-interacting protein)
- Lmod1
- Nrbp2 (nuclear receptor binding protein 2)
- Actg2
- Gpr20 (G protein-coupled receptor 20)
- Enc1 (ectodermal-neural cortex 1)
- Abi2 (abl interactor 2)
- Psd (pleckstrin and Sec7 domain containing)
- Grem1 (gremlin 1, DAN family BMP antagonist)
- Crispld2 (cysteine-rich secretory protein LCCL domain containing 2)
- Smoc2 (SPARC related modular calcium binding 2)
- Rgma (repulsive guidance molecule family member A)
- Ubp1 (upstream binding protein 1)
- Tnc (tenascin C)
- Calca (calcitonin/calcitonin-related polypeptide, alpha)
- Lgr4 (leucine-rich repeat-containing G protein-coupled receptor 4)
- Itga4 (integrin alpha 4)
- Fnbp1 (formin binding protein 1)
- Tshz1 (teashirt zinc finger family member 1)
- Igfbp2 (insulin-like growth factor binding protein 2)
- Ncald (neurocalcin delta)
- Ntf3 (neurotrophin 3)
- Svil (supervillin)
- Fzd3 (frizzled class receptor 3)
- Prkg1 (protein kinase, cGMP-dependent, type I)
- Tgfb3 (transforming growth factor, beta 3)
- Cckar (cholecystokinin A receptor)
- Foxp2 (forkhead box P2)
- Myl9 (myosin, light polypeptide 9, regulatory)
- Adamts8 (ADAM metallopeptidase with thrombospondin type 1 motif 8)
- Wwtr1 (WW domain containing transcription regulator 1)
- Akt3 (Akt serine/threonine kinase 3)
- Lmo4 (LIM domain only 4)
- Gdnf (glial cell line derived neurotrophic factor)
- Map1b (microtubule-associated protein 1B)
- Ncam1 (neural cell adhesion molecule 1)
- Gas1 (growth arrest specific 1)
- Mfng (MFNG O-fucosylpeptide 3-beta-N-acetylglucosaminyltransferase)
- Fgf1 (fibroblast growth factor 1)
- Notch2 (notch 2)
- P3h2 (prolyl 3-hydroxylase 2)
- Lrig1 (leucine-rich repeats and immunoglobulin-like domains 1)
- Cald1 (caldesmon 1)
- Grem2 (gremlin 2, DAN family BMP antagonist)
- Slc8a1 (solute carrier family 8 (sodium/calcium exchanger), member 1)
- Frem2 (Fras1 related extracellular matrix protein 2)

Structure: intestine smooth muscle
Identifier: EMAPA:35443
Parent terms: is a alimentary system smooth muscle; part of intestine wall
Child terms with annotated genes: large intestine smooth muscle (3); small intestine smooth muscle (23); intestine smooth muscle circular layer (133); intestine smooth muscle longitudinal layer (2)
